Phenotype: connection of gonad variant
Species: Caenorhabditis elegans
Database: WormBase phenotype annotations
Description: Any variation that disrupts the connectivity between the somatic gonad and the adjoining tissues compared to control. In C. elegans this connnection is between the somatic gonad and the vulva in hermaphrodites and between the somatic gonad and proctodeum in males.
Identifier: WBPhenotype:0000665
Parent terms: is a reproductive system morphology variant

Genes whose perturbation gives this phenotype (3):
- cog-1 (Homeobox domain-containing protein): (allele) WBPaper00005610
- fos-1 (Transcription factor fos-1): (allele) WBPaper00033081
- unc-6 (Netrin unc-6): (allele) WBPaper00033081
